# positive regulation of endothelial cell apoptotic process (GO:2000353)

Organism: Mus musculus
Source: miEAA, GO Annotations mature

microRNAs (2):
- mmu-miR-15a-5p
- mmu-miR-351-5p
